Organism: Homo sapiens
Source: DSigDB
Evidence: PubChem bioassay activity

Targets (12):
- IL1B (interleukin 1 beta)
- HSPB1 (heat shock protein family B (small) member 1): Ratio Potency (uM) 61.6448 uM
- ALDH1A1 (aldehyde dehydrogenase 1 family member A1): Potency 31.6228 uM
- CYP19A1 (cytochrome P450 family 19 subfamily A member 1): Potency 28.9323 uM; Potency 54.4827 uM
- ESR1 (estrogen receptor 1): Potency 0.7079 uM; Potency 24.5412 uM; Ratio Potency (uM) 43.6412 uM
- NFE2L2 (NFE2 like bZIP transcription factor 2): Ratio Potency (uM) 2.43365 uM; Ratio Potency (uM) 3.04513 uM; Potency 7.4978 uM; Potency 7.6959 uM
- CYP3A4 (cytochrome P450 family 3 subfamily A member 4): Potency 15.8489 uM
- AR (androgen receptor): Potency 13.0392 uM; Ratio Potency (uM) 19.139 uM; Ratio Potency (uM) 20.2564 uM; Potency 21.8724 uM
- GSTO1 (glutathione S-transferase omega 1)
- PPARG (peroxisome proliferator activated receptor gamma)
- STK33 (serine/threonine kinase 33)
- MITF (melanocyte inducing transcription factor)

Compound: acetochlor
